Organism: Nakaseomyces glabratus CBS 138
Source: Gene Ontology annotations
Aspect: molecular function
Evidence codes: IEA electronic annotation

Genes annotated directly (1):
- CAGL0L08338g: enables, IEA

Further genes annotated to more specific terms (73):
BCY1, BEM2, BUD5, CAGL0A00605g, CAGL0A02948g, CAGL0A03498g, CAGL0B04851g, CAGL0C00495g, CAGL0C01221g, CAGL0C02717g, CAGL0C04301g, CAGL0C05599g, CAGL0D01716g, CAGL0D01826g, CAGL0D02200g, CAGL0D02992g, CAGL0D03564g, CAGL0D04620g, CAGL0D06512g, CAGL0E00473g, CAGL0E01045g, CAGL0E03608g, CAGL0E04576g, CAGL0E04796g, CAGL0F02167g,
CAGL0F05269g, CAGL0F05797g, CAGL0F06853g, CAGL0F07337g, CAGL0F07733g, CAGL0G02805g, CAGL0G06226g, CAGL0G08129g, CAGL0G09669g, CAGL0H03905g, CAGL0H06655g, CAGL0H09438g, CAGL0I03586g, CAGL0I08195g, CAGL0I08239g, CAGL0J00605g, CAGL0J02816g, CAGL0J03564g, CAGL0J04642g, CAGL0J05500g, CAGL0J06842g, CAGL0J07260g, CAGL0J09262g, CAGL0K05115g, CAGL0K06369g,
CAGL0K06699g, CAGL0L03586g, CAGL0L06578g, CAGL0L06754g, CAGL0L08624g, CAGL0L13002g, CAGL0M01980g, CAGL0M02079g, CAGL0M02255g, CAGL0M12859g, CAGL0M13937g, CKB2, CNB1, DAP1, GDI1, KEX2, MFA2, MSH2, PFY1, PHM4, PHO8, SLN1, TDH3

GO term: molecular function regulator activity
A molecular function regulator regulates the activity of its target via non-covalent binding that does not result in covalent modification to the target. Examples of molecular function regulators include regulatory subunits of multimeric enzymes and channels. Mechanisms of regulation include allosteric changes in the target and competitive inhibition.
Identifier: GO:0098772
Synonyms: molecular function regulator
Parent terms: is a molecular_function
Child terms with annotated genes: enzyme regulator activity (54); signaling receptor regulator activity (1); molecular sensor activity (14); molecular function activator activity (30); molecular function inhibitor activity (5)
